Organism: Homo sapiens
Source: Alliance of Genome Resources disease annotations
Evidence codes: IAGP association of genotype and phenotype

Associated genes (1):
- GBA1 (glucosylceramidase beta 1): implicated, IAGP

Disease: Gaucher's disease perinatal lethal
A Gaucher's Disease characterized by perinatal lethality and rapid progression of neurological deterioration that has material basis in homozygous or compound heterozygous mutation in the GBA1 gene on chromosome 1q22.
Identifier: DOID:0110960
Synonyms: Gaucher disease, collodion type; Gaucher disease, fetal; GAUCHER DISEASE, PERINATAL LETHAL
Parent terms: is a Gaucher's disease
